Gene set: GOBP_LENS_FIBER_CELL_MORPHOGENESIS
Species: Homo sapiens
Database: MSigDB 2026.2.Hs, GO biological process
Description: lens fiber cell morphogenesis
Exact source: GO:0070309

Members (6):
- PROX1 (prospero homeobox 1)
- ABI2 (abl interactor 2)
- EFNA5 (ephrin A5)
- EPHA2 (EPH receptor A2)
- PROX2 (prospero homeobox 2)
- ATF4 (activating transcription factor 4)
